# atrioventricular valve formation (GO:0003190)

Organism: Rattus norvegicus
Source: miEAA, GO Annotations indirect mature

microRNAs (3):
rno-miR-1-3p rno-miR-146a-5p rno-miR-29a-3p
